GO term: 4-aminobutyrate:2-oxoglutarate transaminase activity
Species: Bos taurus
Database: Gene Ontology annotations
Description: Catalysis of the reaction: 2-oxoglutarate + 4-aminobutanoate = L-glutamate + succinate semialdehyde.
Identifier: GO:0034386
Parent terms: is a transaminase activity
Aspect: molecular function
Evidence codes: IEA electronic annotation; IMP mutant phenotype; ISS sequence or structural similarity

Genes annotated directly (1):
- ABAT (4-aminobutyrate aminotransferase): enables, IMP PMID:11561735; IEA; ISS | contributes to, ISS
